# uveitis

Organism: Homo sapiens
Source: Harmonizome dataset GeneRIF Biological Term Annotations
Set type: biological term
Association: gene-biological term associations from literature-supported statements describing functions of genes
Measurement: association by literature curation

Genes (56):
- ADM (adrenomedullin)
- CAPN5 (calpain 5)
- CCL2 (C-C motif chemokine ligand 2)
- CFB (complement factor B)
- CFH (complement factor H)
- CFI (complement factor I)
- CKB (creatine kinase B)
- CTLA4 (cytotoxic T-lymphocyte associated protein 4)
- CXCL1 (C-X-C motif chemokine ligand 1)
- CXCL10 (C-X-C motif chemokine ligand 10)
- CYP27B1 (cytochrome P450 family 27 subfamily B member 1)
- ESD (esterase D)
- ETS1 (ETS proto-oncogene 1, transcription factor)
- FAS (Fas cell surface death receptor)
- FOXO1 (forkhead box O1)
- GC (GC vitamin D binding protein)
- HLA-A (major histocompatibility complex, class I, A)
- HLA-B (major histocompatibility complex, class I, B)
- HLA-DQA1 (major histocompatibility complex, class II, DQ alpha 1)
- HLA-DQB1 (major histocompatibility complex, class II, DQ beta 1)
- HLA-DRB1 (major histocompatibility complex, class II, DR beta 1)
- HNRNPH3 (heterogeneous nuclear ribonucleoprotein H3)
- HSPA1L (heat shock protein family A (Hsp70) member 1 like)
- ICAM1 (intercellular adhesion molecule 1)
- IFNG (interferon gamma)
- IL17A (interleukin 17A)
- IL2 (interleukin 2)
- IL21 (interleukin 21)
- IL23A (interleukin 23 subunit alpha)
- IL23R (interleukin 23 receptor)
- IL27 (interleukin 27)
- IL2RA (interleukin 2 receptor subunit alpha)
- IL2RB (interleukin 2 receptor subunit beta)
- IL6ST (interleukin 6 cytokine family signal transducer)
- IRF5 (interferon regulatory factor 5)
- LCN2 (lipocalin 2)
- LTA (lymphotoxin alpha)
- MIR146A (microRNA 146a)
- NOD2 (nucleotide binding oligomerization domain containing 2)
- POMC (proopiomelanocortin)
- PTPN22 (protein tyrosine phosphatase non-receptor type 22)
- RBP3 (retinol binding protein 3)
- RLBP1 (retinaldehyde binding protein 1)
- SERPINA1 (serpin family A member 1)
- SERPINF1 (serpin family F member 1)
- SOD2 (superoxide dismutase 2)
- STAT4 (signal transducer and activator of transcription 4)
- TLR2 (toll like receptor 2)
- TLR4 (toll like receptor 4)
- TNF (tumor necrosis factor)
- TNFRSF1A (TNF receptor superfamily member 1A)
- TNFRSF1B (TNF receptor superfamily member 1B)
- TNFSF13 (TNF superfamily member 13)
- TNFSF13B (TNF superfamily member 13b)
- TRAF5 (TNF receptor associated factor 5)
- TRIB2 (tribbles pseudokinase 2)
